Structure: germ line (part 1 of 2)
Species: Caenorhabditis elegans
Database: Alliance of Genome Resources curated wild-type expression
Description: cell line which early in development becomes differentiated from the remaining somatic cell line, and alone has the potential to undergo meiosis and form gametes.
Identifier: WBbt:0005784
Parent terms: is a Tissue; part of reproductive system

Genes expressed here (522):
- 21ur-3372: (Nematoda Life Stage, RT-PCR) PMID:22819322
- acer-1: (Nematoda Life Stage, RNA in situ) PMID:16854972
- adr-2: (Nematoda Life Stage, RNA in situ) PMID:12419225
- air-1: (Nematoda Life Stage, immunohistochemistry) PMID:9778499
- alg-2: (Nematoda Life Stage, expression assay) PMID:36790166
- alg-3: (Nematoda Life Stage, RT-PCR) PMID:20133686; (Nematoda Life Stage, in situ reporter) PMID:20133686
- alg-5: (Nematoda Life Stage, expression assay) PMID:28645154; (Nematoda Life Stage, expression assay) PMID:36790166; 1 more
- aly-2: (L4 larva Ce, in situ reporter) PMID:22901814
- ani-1: (Nematoda Life Stage, immunohistochemistry) PMID:15930113
- ani-2: (Nematoda Life Stage, immunohistochemistry) PMID:15930113
- apa-2: (Nematoda Life Stage, in situ reporter) PMID:23696751
- apc-11: (Nematoda Life Stage, RT-PCR) PMID:14755799
- aqp-8: (Nematoda Life Stage, in situ reporter) PMID:23334498
- ari-1.1: (Nematoda Life Stage, RNA in situ) PMID:16457801
- arx-2 (Actin-related protein 2): (L4 larva Ce, in situ reporter) PMID:22901814
- asb-1: (Nematoda Life Stage, RNA in situ) PMID:17223323
- ash-2: (Nematoda Life Stage, immunohistochemistry) PMID:20555324; (Nematoda Life Stage, in situ reporter) PMID:20555324
- atx-2: (larva Ce, RNA in situ) PMID:15514056; (adult Ce, RNA in situ) PMID:15514056
- brc-1: (Nematoda Life Stage, expression assay) PMID:30383767
- brd-1 (BRCA1-associated RING domain protein 1): (Nematoda Life Stage, expression assay) PMID:30383767
- C01G8.1 (uncharacterized protein): (Nematoda Life Stage, RNA in situ) PMID:16854972
- C05C10.5: (Nematoda Life Stage, RNA in situ) PMID:16854972
- C06A5.8: (Nematoda Life Stage, in situ reporter) PMID:21968099
- C07D8.6: (Nematoda Life Stage, RNA in situ) PMID:16854972
- C17E7.4: (Nematoda Life Stage, RNA in situ) PMID:16854972
- C27C12.3: (Nematoda Life Stage, RNA in situ) PMID:16854972
- C39D10.7: (Nematoda Life Stage, RNA in situ) PMID:16854972
- C45H4.14: (Nematoda Life Stage, RNA in situ) PMID:16854972
- cacn-1: (Nematoda Life Stage, RNA in situ) PMID:27046631; (Nematoda Life Stage, in situ reporter) PMID:20188721
- cap-1: (Nematoda Life Stage, expression assay) PMID:36897576
- car-1: (Nematoda Life Stage, western) PMID:16221731; (Nematoda Life Stage, in situ reporter) PMID:21968099; 1 more
- catp-6: (Nematoda Life Stage, expression assay) PMID:29547664
- cav-1: (Nematoda Life Stage, expression assay) PMID:33005882
- cbd-1: (Nematoda Life Stage, expression assay) PMID:32217667; (Nematoda Life Stage, in situ reporter) PMID:20971008
- ccf-1 (CCR4-NOT transcription complex subunit 7): (Nematoda Life Stage, immunohistochemistry) PMID:23843623
- ccm-3: (Nematoda Life Stage, in situ reporter) PMID:25743393
- ccr-4: (Nematoda Life Stage, immunohistochemistry) PMID:23843623
- cdc-25.1 (M-phase inducer phosphatase cdc-25.1): (Nematoda Life Stage, immunohistochemistry) PMID:20053685; (Nematoda Life Stage, immunohistochemistry) PMID:11847114; 2 more
- cdc-25.2: (Nematoda Life Stage, expression assay) PMID:22421141
- cdc-25.3: (Nematoda Life Stage, expression assay) PMID:22421141
- cdc-25.4: (Nematoda Life Stage, expression assay) PMID:22421141
- cdc-26 (Anaphase-promoting complex subunit CDC26): (Nematoda Life Stage, RNA in situ) PMID:16854972
- cdc-48.1: (Nematoda Life Stage, RNA in situ) PMID:16701565
- cdc-48.2: (Nematoda Life Stage, RNA in situ) PMID:16701565
- cdk-11.1 (Cyclin-dependent kinase 11.1): (Nematoda Life Stage, in situ reporter) PMID:29886128
- cdk-11.2: (Nematoda Life Stage, in situ reporter) PMID:29886128
- cdk-12: (Nematoda Life Stage, in situ reporter) PMID:23903194
- cdk-9: (Nematoda Life Stage, in situ reporter) PMID:23903194
- cdl-1: (Nematoda Life Stage, in situ reporter) PMID:22863779
- cdt-1: (Nematoda Life Stage, RNA in situ) PMID:16854972; (Nematoda Life Stage, immunohistochemistry) PMID:12815436
- cec-1: (embryo Ce, immunohistochemistry) PMID:30185429; (adult Ce, immunohistochemistry) PMID:30185429; 1 more
- cec-6 (Chromo domain-containing protein): (adult Ce, expression assay) PMID:30185429
- ced-3: (Nematoda Life Stage, in situ reporter) PMID:27798844; (Nematoda Life Stage, immunohistochemistry) PMID:20970339
- ced-4: (Nematoda Life Stage, immunohistochemistry) PMID:21886181
- ced-7: (Nematoda Life Stage, immunohistochemistry) PMID:9635425
- ceh-39: (Nematoda Life Stage, immunohistochemistry) PMID:17720939
- cep-1: (Nematoda Life Stage, in situ reporter) PMID:29567958; (Nematoda Life Stage, immunohistochemistry) PMID:15707894; 4 more
- cey-1 (CSD domain-containing protein): (Nematoda Life Stage, RNA in situ) PMID:7607073; (Nematoda Life Stage, in situ reporter) PMID:25378320
- cey-2: (Nematoda Life Stage, RNA in situ) PMID:7607073; (Nematoda Life Stage, in situ reporter) PMID:25378320
- cey-3: (Nematoda Life Stage, in situ reporter) PMID:25378320
- cey-4: (Nematoda Life Stage, in situ reporter) PMID:25378320
- cgh-1: (Nematoda Life Stage, western) PMID:16221731; (Nematoda Life Stage, immunohistochemistry) PMID:15986473; 2 more
- cgt-3: (Nematoda Life Stage, in situ reporter) PMID:21325339
- chc-1: (Nematoda Life Stage, in situ reporter) PMID:23696751
- chk-1: (Nematoda Life Stage, immunohistochemistry) PMID:20970339; (Nematoda Life Stage, RT-PCR) PMID:15326393
- chn-1: (Nematoda Life Stage, in situ reporter) PMID:15135044
- chtl-1: (Nematoda Life Stage, RNA in situ) PMID:16854972
- cid-1: (Nematoda Life Stage, northern) PMID:19804759; (all stages Ce, in situ reporter) PMID:32887607; 3 more
- cisd-1: (L4 larva Ce, expression assay) PMID:29666474; (newly molted young adult hermaphrodite Ce, expression assay) PMID:29666474
- cki-2: (Nematoda Life Stage, RNA in situ) PMID:16954347; (Nematoda Life Stage, immunohistochemistry) PMID:21822213
- clec-161: (Nematoda Life Stage, RNA in situ) PMID:15987632
- clec-63: (Nematoda Life Stage, RNA in situ) PMID:10611331
- clec-91: (Nematoda Life Stage, RNA in situ) PMID:16854972
- cnb-1 (EF-hand domain-containing protein;Protein phosphatase 2B regulatory subunit cnb-1): (Nematoda Life Stage, in situ reporter) PMID:15359118
- cogc-1 (Conserved oligomeric Golgi complex subunit 1): (Nematoda Life Stage, RNA in situ) PMID:16854972
- coh-1: (Nematoda Life Stage, immunohistochemistry) PMID:11390355
- cpb-1: (Nematoda Life Stage, immunohistochemistry) PMID:11040214
- cpb-3: (Nematoda Life Stage, western) PMID:16678151; (Nematoda Life Stage, immunohistochemistry) PMID:16678151
- cpg-1: (Nematoda Life Stage, RNA in situ) PMID:16854972
- cpg-3: (Nematoda Life Stage, RNA in situ) PMID:16854972
- crh-1: (Nematoda Life Stage, RNA in situ) PMID:27720609
- csp-1: (Nematoda Life Stage, RNA in situ) PMID:23505386
- csp-2: (Nematoda Life Stage, RNA in situ) PMID:23505386; (Nematoda Life Stage, in situ reporter) PMID:19575016
- csp-3: (Nematoda Life Stage, RNA in situ) PMID:23505386
- csr-1: (embryo Ce, expression assay) PMID:33664268; (Nematoda Life Stage, immunohistochemistry) PMID:24360276; 3 more
- ctps-1 (CTP synthase): (Nematoda Life Stage, immunohistochemistry) PMID:32049015
- cul-2: (Nematoda Life Stage, RNA in situ) PMID:10587644; (Nematoda Life Stage, immunohistochemistry) PMID:10587644
- cul-4: (Nematoda Life Stage, RNA in situ) PMID:12815436; (Nematoda Life Stage, expression assay) PMID:31738749
- cwn-1 (Protein Wnt-1): (Nematoda Life Stage, in situ reporter) PMID:27294288
- cyb-2.1: (Nematoda Life Stage, RNA in situ) PMID:16854972
- cyb-3 (G2/mitotic-specific cyclin-B3): (Nematoda Life Stage, immunohistochemistry) PMID:28705837; (adult Ce, expression assay) PMID:28576864; 1 more
- cyc-1: (Nematoda Life Stage, RNA in situ) PMID:16854972
- cye-1 (G1/S-specific cyclin-E): (Nematoda Life Stage, immunohistochemistry) PMID:12606285
- cyk-1: (Nematoda Life Stage, expression assay) PMID:33103378
- cyn-4: (Nematoda Life Stage, northern) PMID:15151984
- daf-16 (Forkhead box protein O): (Nematoda Life Stage, in situ reporter) PMID:24120884
- daf-18: (Nematoda Life Stage, RNA in situ) PMID:16481471
- daf-2: (Nematoda Life Stage, expression assay) PMID:36284093; (all stages Ce, expression assay) PMID:36284093
- dao-5: (Nematoda Life Stage, immunohistochemistry) PMID:22768349
- daz-1: (Nematoda Life Stage, RNA in situ) PMID:10662646; (Nematoda Life Stage, immunohistochemistry) PMID:15572146
- dcr-1: (Nematoda Life Stage, immunohistochemistry) PMID:21146518
- ddb-1: (Nematoda Life Stage, expression assay) PMID:31738749
- deps-1: (Nematoda Life Stage, immunohistochemistry) PMID:18234720
- dhc-1: (Nematoda Life Stage, in situ reporter) PMID:27864381
- dlc-1: (Nematoda Life Stage, in situ reporter) PMID:27864381; (Nematoda Life Stage, immunohistochemistry) PMID:30264890
- dlg-1: (Nematoda Life Stage, expression assay) PMID:29348144
- dpl-1: (Nematoda Life Stage, immunohistochemistry) PMID:11463372
- dpy-23: (Nematoda Life Stage, in situ reporter) PMID:23696751
- dpy-28: (Nematoda Life Stage, immunohistochemistry) PMID:18198337
- drp-1 (Dynamin-1-like protein drp-1): (Nematoda Life Stage, in situ reporter) PMID:26311651
- dsh-1: (Nematoda Life Stage, expression assay) PMID:29348144
- duxl-1 (Homeobox domain-containing protein): (adult Ce, in situ reporter) PMID:22901814
- ect-2: (Nematoda Life Stage, in situ reporter) PMID:26920220
- eef-2 (Elongation factor 2): (Nematoda Life Stage, RNA in situ) PMID:16854972
- egg-1 (LDL receptor repeat-containing protein egg-1): (Nematoda Life Stage, in situ reporter) PMID:16360684
- egg-2: (Nematoda Life Stage, in situ reporter) PMID:16360684
- egg-4: (Nematoda Life Stage, RNA in situ) PMID:16854972
- ego-1: (Nematoda Life Stage, western) PMID:19804758; (Nematoda Life Stage, RNA in situ) PMID:15911573; 1 more
- eif-3.G: (Nematoda Life Stage, RNA in situ) PMID:16854972
- eif-3.K: (Nematoda Life Stage, expression assay) PMID:27690135
- elac-2: (Nematoda Life Stage, expression assay) PMID:14729485
- elli-1: (Nematoda Life Stage, expression assay) PMID:28182654; (Nematoda Life Stage, RNA in situ) PMID:28182654
- emb-4: (Nematoda Life Stage, immunohistochemistry) PMID:28787592
- endu-2: (Nematoda Life Stage, immunohistochemistry) PMID:33627668
- enpl-1 (Endoplasmin homolog): (Nematoda Life Stage, expression assay) PMID:33037039
- enri-2: (Nematoda Life Stage, expression assay) PMID:32348780
- era-1 (Embryonic mRna (mRNA) Anterior): (Nematoda Life Stage, RNA in situ) PMID:16854972
- erh-2: (Nematoda Life Stage, in situ reporter) PMID:31147388
- erm-1: (Nematoda Life Stage, in situ reporter) PMID:32586975
- etr-1: (Nematoda Life Stage, immunohistochemistry) PMID:28648844
- ets-4: (Nematoda Life Stage, in situ reporter) PMID:27294288
- F01D4.5: (Nematoda Life Stage, expression assay) PMID:31043480; (Nematoda Life Stage, in situ reporter) PMID:31043480
- F08F3.6: (Nematoda Life Stage, RNA in situ) PMID:16854972
- F14D7.2: (Nematoda Life Stage, RNA in situ) PMID:16854972
- F18A1.7: (Nematoda Life Stage, RNA in situ) PMID:16854972
- F26G5.1: (Nematoda Life Stage, RNA in situ) PMID:16854972
- F40G12.11: (Nematoda Life Stage, RNA in situ) PMID:16854972
- F57A10.2: (Nematoda Life Stage, RNA in situ) PMID:16854972
- farl-11: (Nematoda Life Stage, in situ reporter) PMID:27510976
- fbf-1: (Nematoda Life Stage, in situ reporter) PMID:27165521; (Nematoda Life Stage, immunohistochemistry) PMID:9393998; 3 more
- fbf-2: (Nematoda Life Stage, in situ reporter) PMID:27165521; (Nematoda Life Stage, in situ reporter) PMID:27864381; 2 more
- fbxc-50 (F-box domain-containing protein): (Nematoda Life Stage, RNA in situ) PMID:16854972
- fcd-2: (Nematoda Life Stage, immunohistochemistry) PMID:20075016
- fdps-1: (Nematoda Life Stage, RNA in situ) PMID:16854972
- fem-1: (Nematoda Life Stage, RNA in situ) PMID:21885785
- fem-3: (Nematoda Life Stage, immunohistochemistry) PMID:21571224
- figl-1: (Nematoda Life Stage, immunohistochemistry) PMID:17878235
- fli-1: (Nematoda Life Stage, in situ reporter) PMID:18485202
- fog-1: (Nematoda Life Stage, northern) PMID:11150246; (Nematoda Life Stage, immunohistochemistry) PMID:16000383; 3 more
- fog-2: (Nematoda Life Stage, immunohistochemistry) PMID:11076749
- fog-3: (Nematoda Life Stage, in situ reporter) PMID:26564160; (Nematoda Life Stage, immunohistochemistry) PMID:21571637
- frk-1: (Nematoda Life Stage, immunohistochemistry) PMID:15958510
- gad-1: (Nematoda Life Stage, northern) PMID:9659931; (Nematoda Life Stage, expression assay) PMID:31738749
- gck-2 (Mitogen-activated protein kinase kinase kinase kinase): (adult Ce, expression assay) PMID:30184501
- gei-8: (Nematoda Life Stage, in situ reporter) PMID:23484030
- gfi-3: (Nematoda Life Stage, in situ reporter) PMID:20944012
- gid-1: (Nematoda Life Stage, in situ reporter) PMID:21968099
- gla-3: (Nematoda Life Stage, expression assay) PMID:28576864; (Nematoda Life Stage, northern) PMID:16912277; 2 more
- glb-1: (Nematoda Life Stage, RNA in situ) PMID:16854972
- gld-1: (Nematoda Life Stage, expression assay) PMID:37254814; (Nematoda Life Stage, immunohistochemistry) PMID:8948583
- gld-2: (Nematoda Life Stage, RNA in situ) PMID:12239571; (Nematoda Life Stage, immunohistochemistry) PMID:25254367; 1 more
- gld-3: (Nematoda Life Stage, immunohistochemistry) PMID:12431376; (Nematoda Life Stage, immunohistochemistry) PMID:15454534
- gld-4: (Nematoda Life Stage, immunohistochemistry) PMID:19339688; (Nematoda Life Stage, immunohistochemistry) PMID:25254367
- glh-1: (Nematoda Life Stage, RNA in situ) PMID:8943022; (adult Ce, in situ reporter) PMID:22901814; 2 more
- glh-2: (Nematoda Life Stage, RNA in situ) PMID:8943022; (Nematoda Life Stage, immunohistochemistry) PMID:8943022
- gln-2: (Nematoda Life Stage, RNA in situ) PMID:16854972
- gln-6: (Nematoda Life Stage, RNA in situ) PMID:16854972
- glp-1: (Nematoda Life Stage, expression assay) PMID:32626848; (Nematoda Life Stage, RT-PCR) PMID:11562350; 6 more
- gls-1: (Nematoda Life Stage, immunohistochemistry) PMID:19461891; (Nematoda Life Stage, western) PMID:19461891
- gon-4: (Nematoda Life Stage, in situ reporter) PMID:11112335
- gpb-1: (Nematoda Life Stage, immunohistochemistry) PMID:8752216
- gpd-1: (Nematoda Life Stage, RNA in situ) PMID:16854972
- gpd-4: (Nematoda Life Stage, RNA in situ) PMID:16854972
- gsk-3: (Nematoda Life Stage, expression assay) PMID:29348144
- gskl-1: (Nematoda Life Stage, expression assay) PMID:35635101
- gskl-2: (Nematoda Life Stage, expression assay) PMID:35635101
- gsp-3: (Nematoda Life Stage, immunohistochemistry) PMID:22042574
- gsp-4: (Nematoda Life Stage, immunohistochemistry) PMID:22042574
- gst-7: (Nematoda Life Stage, RNA in situ) PMID:16854972
- gtsf-1 (CHHC U11-48K-type domain-containing protein): (Nematoda Life Stage, in situ reporter) PMID:29769402
- gyg-2: (Nematoda Life Stage, RNA in situ) PMID:16854972
- haf-6 (ABC transporter ATP-binding protein;Mitochondrial potassium channel ATP-binding subunit): (Nematoda Life Stage, immunohistochemistry) PMID:16723499
- ham-1 (Stork-head box protein ham-1): (L3 larva Ce, in situ reporter) PMID:22901814
- haps-1: (Nematoda Life Stage, RNA in situ) PMID:16854972
- hat-1 (Histone acetyltransferase type B catalytic subunit): (Nematoda Life Stage, RNA in situ) PMID:16854972
- hbl-1: (Nematoda Life Stage, in situ reporter) PMID:27294288
- hda-1: (Nematoda Life Stage, immunohistochemistry) PMID:11940660
- henn-1 (Small RNA 2'-O-methyltransferase): (Nematoda Life Stage, immunohistochemistry) PMID:22548001; (Nematoda Life Stage, in situ reporter) PMID:22829772
- hil-4: (Nematoda Life Stage, in situ reporter) PMID:37497182
- him-1: (Nematoda Life Stage, in situ reporter) PMID:26841696
- him-17: (Nematoda Life Stage, in situ reporter) PMID:15315757
- him-18: (Nematoda Life Stage, immunohistochemistry) PMID:19936019
- him-4 (EGF-like domain-containing protein;Ig-like domain-containing protein): (L4 larva Ce, expression assay) PMID:33937723
- hip-1: (Nematoda Life Stage, in situ reporter) PMID:21968099
- hipr-1: (Nematoda Life Stage, in situ reporter) PMID:12651157
- his-24: (Nematoda Life Stage, in situ reporter) PMID:11245572
- his-42: (L3 larva Ce, in situ reporter) PMID:22901814
- his-61: (Nematoda Life Stage, in situ reporter) PMID:37497182
- his-64: (Nematoda Life Stage, in situ reporter) PMID:37497182
- his-68: (Nematoda Life Stage, in situ reporter) PMID:37497182
- his-70: (Nematoda Life Stage, expression assay) PMID:29636369
- his-74: (all stages Ce, expression assay) PMID:29636369
- hmg-3: (Nematoda Life Stage, expression assay) PMID:30078731
- hmg-4: (Nematoda Life Stage, expression assay) PMID:30078731
- hrde-1 (Argonaute protein hrde-1): (Nematoda Life Stage, immunohistochemistry) PMID:22738725; (Nematoda Life Stage, expression assay) PMID:36790166; 1 more
- hrde-2: (L4 larva Ce, expression assay) PMID:32348780; (Nematoda Life Stage, expression assay) PMID:32348780; 1 more
- hrpa-1: (Nematoda Life Stage, immunohistochemistry) PMID:15122256
- hrpk-1: (Nematoda Life Stage, expression assay) PMID:31584932
- hsp-1: (Nematoda Life Stage, RNA in situ) PMID:7607073
- hsp-3: (Nematoda Life Stage, RNA in situ) PMID:16854972
- hsp-90: (Nematoda Life Stage, immunohistochemistry) PMID:12950278; (Nematoda Life Stage, RNA in situ) PMID:12950278
- htp-3: (Nematoda Life Stage, immunohistochemistry) PMID:18267094
- hus-1: (Nematoda Life Stage, in situ reporter) PMID:12445383
- icd-1 (Transcription factor BTF3 homolog): (Nematoda Life Stage, immunohistochemistry) PMID:12944970
- ife-1: (Nematoda Life Stage, western) PMID:11641215; (Nematoda Life Stage, RNA in situ) PMID:11641215
- ife-2: (Nematoda Life Stage, immunohistochemistry) PMID:20530576
- ife-3: (Nematoda Life Stage, western) PMID:11641215; (Nematoda Life Stage, in situ reporter) PMID:31147388
- ife-5: (Nematoda Life Stage, western) PMID:11641215
- iff-1: (Nematoda Life Stage, western) PMID:15003625
- iffb-1: (adult Ce, RNA in situ) PMID:16937415; (L4 larva Ce, RNA in situ) PMID:16937415
- ify-1 (Securin-like protein): (adult hermaphrodite Ce, in situ reporter) PMID:22901814
- ima-1: (Nematoda Life Stage, immunohistochemistry) PMID:11311162
- ima-2 (Importin subunit alpha-2): (Nematoda Life Stage, immunohistochemistry) PMID:11311162; (Nematoda Life Stage, immunohistochemistry) PMID:12221121
- ima-3: (Nematoda Life Stage, immunohistochemistry) PMID:11311162
- inf-1: (Nematoda Life Stage, RNA in situ) PMID:7607073
- inos-1: (Nematoda Life Stage, RNA in situ) PMID:16854972
- inx-14: (Nematoda Life Stage, immunohistochemistry) PMID:19502483; (Nematoda Life Stage, immunohistochemistry) PMID:21889935
- inx-22: (Nematoda Life Stage, immunohistochemistry) PMID:19502483
- itr-1: (Nematoda Life Stage, immunohistochemistry) PMID:10610772
- kgb-1 (GLH-binding kinase 1): (Nematoda Life Stage, immunohistochemistry) PMID:17699606
- kin-10 (Casein kinase II subunit beta): (Nematoda Life Stage, in situ reporter) PMID:24824786
- klf-3 (Kruppel-like factor 3): (Nematoda Life Stage, immunohistochemistry) PMID:23639358
- klp-15: (Nematoda Life Stage, RNA in situ) PMID:15850386
- klp-16: (Nematoda Life Stage, RNA in situ) PMID:15850386
- klp-17: (Nematoda Life Stage, expression assay) PMID:29348144
- klp-18: (Nematoda Life Stage, immunohistochemistry) PMID:12937278; (Nematoda Life Stage, northern) PMID:12937278
- klp-19: (Nematoda Life Stage, in situ reporter) PMID:37497182; (Nematoda Life Stage, immunohistochemistry) PMID:15452142
- kup-1: (Nematoda Life Stage, in situ reporter) PMID:20226079
- laf-1: (Nematoda Life Stage, northern) PMID:19361491
- lag-2: (Nematoda Life Stage, in situ reporter) PMID:7568229; (Nematoda Life Stage, in situ reporter) PMID:7607081; 1 more
- larp-1: (Nematoda Life Stage, immunohistochemistry) PMID:18515547
- lea-1: (Nematoda Life Stage, expression assay) PMID:34903234
- lelo-2: (Nematoda Life Stage, RNA in situ) PMID:16854972
- let-60: (L4 larva Ce, expression assay) PMID:37692087; (Nematoda Life Stage, immunohistochemistry) PMID:23487310
- let-711: (Nematoda Life Stage, in situ reporter) PMID:23843623
- lev-11: (Nematoda Life Stage, in situ reporter) PMID:11676537
- lin-15B: (L4 larva Ce, immunohistochemistry) PMID:29111977
- lin-23: (Nematoda Life Stage, in situ reporter) PMID:20053685; (Nematoda Life Stage, RNA in situ) PMID:11060233
- lin-26: (Nematoda Life Stage, in situ reporter) PMID:27294288
- lin-28: (Nematoda Life Stage, RT-PCR) PMID:22152485
- lin-3: (Nematoda Life Stage, RNA in situ) PMID:22242000
- lin-8: (Nematoda Life Stage, immunohistochemistry) PMID:16020796
- lip-1: (Nematoda Life Stage, immunohistochemistry) PMID:12169634
- lir-2: (L3 larva Ce, in situ reporter) PMID:22901814
- lmp-1: (Nematoda Life Stage, RNA in situ) PMID:16854972
- lsm-1: (Nematoda Life Stage, in situ reporter) PMID:26150554
